# spine apparatus

Organism: Homo sapiens
Source: SynGO expert annotations, shown on human orthologs

Genes annotated directly (6):
- APLP2 (amyloid beta precursor like protein 2): (Cultured neurons, Over-expression, Antibody, Confocal) PMID 28450540
- OPRD1 (opioid receptor delta 1): (Intact tissue, Antibody, Electron Microscopy) PMID 11312309
- OPRM1 (opioid receptor mu 1): (Intact tissue, Antibody, Electron Microscopy) PMID 11312309
- PPFIA1 (PPFI scaffold protein A1): (Cultured neurons, Antibody, Confocal) PMID 17419996
- PPP1R9B (protein phosphatase 1 regulatory subunit 9B): (Intact tissue, Antibody, Electron Microscopy) PMID 9275233
- SYNPO (synaptopodin): (Intact tissue, Antibody, Electron Microscopy) PMID 10701442

Further genes annotated to more specific terms (2):
CHRNA7, CLSTN1

Identifier: GO:0097444
Parent terms: under postsynapse
Child terms with annotated genes: spine apparatus membrane (2)
